Compounds and their targets, DrugCentral
Organism: Human T-cell leukemia virus 1 (strain Japan ATK-1 subtype A)

ofloxacin: Gag-Pro-Pol polyprotein (gag-pro-pol; pIC50 4.82; polyprotein)
zidovudine: Gag-Pro-Pol polyprotein (gag-pro-pol; pEC50 8.31; polyprotein)
